Organism: Homo sapiens
Source: ChEA3 tissue library, liver
Content: genes co-expressed with the factor in samples of this tissue

Co-expressed genes (300):
RP11-141C7.5, RP11-723O4.3, OR5BK1P, UBE2L2, DEFB109B, OR6M3P, CTC-312O10.2, CTD-2285G11.1, RP11-55J15.2, PSMB3P2, PCBP2P1, RP11-98L12.2, HMGN2P38, ZNF705A, HMGB3P20, FAM25BP, RP11-403I13.9, ESRRAP2, BEND3P1, PCBP2, AC007228.8, AC213203.1, BP-2171C21.2, PFN1P3, RPL13P6,
RP11-25H11.1, RSU1P3, RPL23AP51, FBP2, PGBD4P3, HSFY2, ST3GAL1P1, AC018735.1, FAM25A, RPSAP41, XX-FW81066F1.2, HMGN2P27, RP11-1221G12.2, HCG22, RP11-403I13.4, RP11-15B24.3, RP11-697N18.3, RP11-343C2.7, GLUD1P6, RP11-10G12.2, BMS1P21, RP11-84A14.6, RP11-885B4.2, AC005779.2, RP11-672F9.1,
OR10J7P, RP11-23J9.6, RP11-369J21.13, ST13P5, RP11-508N22.9, RP1-302G2.5, POLDIP2, TSSK1B, BMS1P4, RP11-343C2.9, IDI2, RP11-407P15.1, PFN1P6, ZNF705EP, H3P4, LMAN1L, CTD-2547E10.6, RP11-157L3.6, CALML3, RP11-382B18.5, PTCHD3P1, SPINK7, RPS21P4, IFITM4P, RP11-322E11.6,
AC007389.1, MUC22, SMURF2P1, STRIP1, MIPEPP3, ULK4P2, ZP3RP, CIBAR1P1, AC010642.2, RP11-27I1.4, CLCA4, RP11-69H7.2, RP4-614O4.11, RP11-342A23.1, RP11-236F9.2, AC243587.1, HMGN2P5, TMED11P, GCSHP3, FAM91A3P, ASB15, AL365273.1, RPL23AP11, RP3-465N24.5, RP11-23J9.7,
CLCP1, LRRC77P, C5orf67, CLDN34, RP11-478C6.2, AC092798.2, TRGV1, MRPL35P3, ENPP7P1, SCGB1A1, CCDC179, CTD-2666L21.1, RP11-727A23.1, ENPP7P4, CFAP99, NUS1P2, FADS2B, RP11-605P22.1, GPR79P, TEX12, API5P2, CTD-2313N18.7, RP11-123K3.4, SIGLEC22P, FAM238A,
RP11-104G3.2, RP11-1281K21.2, RP11-586K12.13, RP11-505K9.4, RP11-73B2.6, OR2A1, C3orf80, CCPG1, DYNLRB2, MED28P7, RP11-475I24.9, ADRB3, FAM91A1, RP11-303G3.6, RPL13AP25, BMS1P7, ANTXRLP1, SAA2-SAA4, TRIM26BP, WASHC2FP, RP11-690I21.3, CDRT15P1, COX7BP2, PPP1R2P2, PDZK1P1,
RP11-6B6.3, OR6U2P, FAM238B, AP002884.2, RP5-937E21.8, ZNF839, AC025263.3, SCAMP1, PDE4DIPP4, OR5AK2, HNRNPA1P7, RPL23AP52, AC092835.2, RP11-100G15.12, CH17-478G19.2, AC010547.9, NUP210P3, YTHDF3, RP11-741G21.1, DEFB109D, CTD-2207L17.1, MT1CP, RP11-307N16.6, FKBP4, HNRNPCP2,
ANKRD7, AC023908.1, PFN1P4, RP13-210D15.4, RP11-128B16.5, PPP1R2, RNF2P1, AC144568.4, SLC6A21P, ZNRF2P2, LRRC74BNL, AC000095.12, VSTM2A, PSPC1P1, GOLGA8M, BMS1P3, SPTLC1P1, NBPF5P, RP11-346J10.2, AC018804.6, RPL23AP34, HNRNPA1P62, VPS11, RP11-193F5.4, UBXN8,
VN1R34P, ZFP92, NCOR1P1, GLUD1P3, CEP164P1, RBBP4P2, PAX9, DFFBP1, ABHD16A, PRIM2, H3-7, PARGP1, LINC00674, RP11-360D2.1, RP11-212P7.1, RPS10P28, ATE1OSP, SUGT1P1, AC073135.8, CICP6, RP11-403P17.5, OR5BT1P, ANKRD20A17P, HMGN2P28, ADAD2,
CCDC150P1, RP1-37E16.12, IMPA1P1, RP11-1036E20.7, RP11-58C22.1, EEF1DP2, RP11-574E24.3, PARG, AC007272.3, PKD1L3, GNRHR, RP11-206L10.8, PGA5, RP11-262H14.11, FGF10, RIOX1, OR2C3, RP3-454G6.2, CSNK2A3, OR52V1P, MT1DP, SMIM2, RP11-453E17.3, SVIL2P, OOSP1,
CCL27, OFD1P6Y, ACSM5P1, RP11-553K23.2, C1QTNF9B, GLUD1P2, RP11-795F19.5, GJA9, SEC22B, RP11-214K3.25, PTMAP4, AC114737.3, IGHE, HCG27, KIAA0040, RP11-77K12.5, AC016582.2, LIAT1, RP4-777O23.3, RAB40AL, CRNN, SLC30A5, SPDYE12, RP11-160C18.2, AC004381.8,
RP3-369A17.2, ADAM20P1, GS1-124K5.8, RP11-74C1.2, RP11-353N4.5, RP11-134G8.6, RP5-1065J22.4, BMS1P2, RP11-643G16.4, FDPSP7, LDHAL6B, ABCB1, AC093642.5, RP11-456N14.6, CTC-490E21.12, RP11-145E5.5, FXYD6-FXYD2, RP11-345F18.1, RP11-274B21.13, OR6E1P, RP5-1173I20.1, LA16C-306E5.2, TRGV2, IGKJ2, ZBTB45P1

Transcription factor: FOXD3 (forkhead box D3)
